Organism: Sus scrofa
Source: Gene Ontology annotations
Aspect: molecular function
Evidence codes: IDA direct assay; IEA electronic annotation

Genes annotated directly (1):
- RENBP (renin binding protein): enables, IDA PMID:2050686; IDA PMID:8663114

Genes annotated directly: enables, IEA (33):
A0A286ZXF4, A0A287AKL9, A0A287AZ32, A0A287B396, A0A287B8V2, A0A5G2RMR0, A2ML1, CST7, EPPIN, F1SG25, K7GS84, LOC100512873, PI3, SERPINB1, SLPI, SPAI-2, SPINK1, SPINK5, SSPO, TFPI, TFPI2, TIMP1, UMODL1, WAP, WAP-3,
WFDC1, WFDC10B, WFDC2, WFDC3, WFDC5, WFDC8, WFIKKN1, WFIKKN2

Further genes annotated to more specific terms (163):
C4A, LOC100516119, SERPINE2, SERPINB6, FSTL1, SPINT3, SMOC1, HTRA3, A0A8W4FFV3, SERPINB8, SERPINA5, P35479, SERPINB5, APLP2, CAST, TIMP2, CST6, A2M, SLCO3A1, A0A5G2R112, COL7A1, SERPINA6, P80736, FSTL4, LOC100524679,
SERPINB11, TIMP3, SMOC2, UPTI, ITIH3, P16708, AGRN, CRB2, LOC110261637, SERPINA7, IGFBPL1, LOC396867, CST3, SLCO4C1, MIMS1, CPAMD8, SPOCK3, KNG1, IGFBP7, KAZALD1, SLCO4A1, PCSK1N, BST2, PSMF1, CFI,
CSTA, GAPDH, RARRES1, SPINK8, C5, ITIH1, SERPINI2, APP, LOC100517145, SERPIND1, SPOCK2, SLCO2A1, SPINK7, BIRC6, CST11, LOC100156325, SPINK4, ITIH2, AMBP, TMEFF1, SPINK14, SERPINB13, SNCA, XIAP, SLCO5A1,
LOC110261633, HRG, FURIN, SLCO2B1, BIN1, SERPINA11, LOC100736951, CSTB, ARRB1, SLCO1C1, PTTG1, SERPINH1, HTRA1, ITIH4, SERPINB2, PAPLN, NGF, A0A8W4FGP6, LOC100739218, UABP-2, PZP, A0A286ZYZ5, LOC100515765, SERPING1, LXN,
LOC106504546, SERPINF2, FST, RECK, GPC3, FSTL5, SPINT1, CST8, SERPINI1, WFDC10AL, SPARCL1, CSN2, THBS1, A0A8W4FJW5, SERPINA1, TMEFF2, SERPINE3, SERPINB10, F1SCC9, C3, SPARC, SPOCK1, F1SCC7, C6, PTI,
SERPINC1, COL6A3, AHSG, LOC110261265, SERPINA3-2, A0A287AT48, SPINK2, SERPINE1, FSTL3, SERPINB7, LOC100158011, COL28A1, ITIH5, CD109, TIMP4, SERPINA4, SLCO6A1, LOC100153783, LOC396866, LOC110261636, SPINK13, MANSC4, SPINK9, FETUB, CSTL1,
Q28986, LOC146405819, SERPINF1, LOC100516302, SLCO1B2, AGT, SPINT2, SERPINB12, SLCO1A2, UCHL5, LOC396685, SERPINB9, CRIM1

GO term: peptidase inhibitor activity
Binds to and stops, prevents or reduces the activity of a peptidase, any enzyme that catalyzes the hydrolysis peptide bonds.
Identifier: GO:0030414
Parent terms: is a enzyme inhibitor activity; is a peptidase regulator activity
Child terms with annotated genes: endopeptidase inhibitor activity (189); peptidyl-dipeptidase inhibitor activity (1)
